# hnrnpm

Organism: Homo sapiens
Source: Harmonizome dataset GeneRIF Biological Term Annotations
Set type: biological term
Association: gene-biological term associations from literature-supported statements describing functions of genes
Measurement: association by literature curation

heterogeneous nuclear ribonucleoprotein M. This gene belongs to the subfamily of ubiquitously expressed heterogeneous nuclear ribonucleoproteins (hnRNPs). The hnRNPs are RNA binding proteins and they complex with heterogeneous nuclear RNA (hnRNA). These proteins are associated with pre-mRNAs in the nucleus and appear to influence pre-mRNA processing and other aspects of mRNA metabolism and transport. While all of the hnRNPs are present in the nucleus, some seem to shuttle between the nucleus and the cytoplasm. The hnRNP proteins have distinct nucleic acid binding properties. The protein encoded by this gene has three repeats of quasi-RRM domains that bind to RNAs. This protein also constitutes a monomer of the N-acetylglucosamine-specific receptor which is postulated to trigger selective recycling of immature GlcNAc-bearing thyroglobulin molecules. Alternative splicing results in multiple transcript variants. [provided by RefSeq, Aug 2011] (NCBI Entrez Gene Database, 4670)

Genes (3):
CDC5L, HNRNPM, PLRG1
